growth in exponential phase: decreased rate (sodium chloride)
Saccharomyces cerevisiae S288C, Saccharomyces Genome Database phenotype annotations

Parent terms: is a growth in exponential phase: decreased rate

Genes whose perturbation gives this phenotype (2):
- HOG1 (mitogen-activated protein kinase HOG1): null, classical genetics, recover from temporary growth arrest, execute 5-6 duplications at slower growth rate, and reach stat PMID:19447106
- NET1 (Net1p): unspecified, classical genetics, metaphase-block release, osmosensitive; decreased recovery and osmoadaptation in metaphase-synchronized cells relative to wt PMID:32265285
